macrocephaly, dysmorphic facies, and psychomotor retardation
Homo sapiens, GenCC gene-disease validity submissions

Identifier: MONDO:0014863

Genes (1):
- HERC1 (HECT and RLD domain containing E3 ubiquitin protein ligase family member 1): moderate (autosomal recessive, Ambry Genetics); strong (autosomal recessive, Labcorp Genetics (formerly Invitae)) PMID:26138117 PMID:26153217; definitive (autosomal recessive, G2P) PMID:26138117 PMID:26153217; strong (autosomal recessive, PanelApp Australia) PMID:20041218 PMID:26138117
